Brain
Homo sapiens, Enrichr library PhenGenI Association 2021

Set type: genes mapped to variants associated with a trait
Resource: https://www.ncbi.nlm.nih.gov/gap/phegeni

Genes (155):
ABCA1, ADCY8, ADORA2B, AGBL1-AS1, APOOP2, ARF4P5, ARHGAP19-SLIT1, ARIH2P1, ARL14, ATP7BP1, AUTS2, C11orf71, CDC42EP3, CDH4, CENPC, CLSTN2, CLVS1, CNTN4, CNTN5, COL11A1, CRHR1, CTAGE12P, CUBN, CYCSP17, DDC,
DENND2B, DENND4A, DKK1, DNAH11, DNAJA1P5, DNAJB9, DNMT3AP1, E2F7, EEF1A1P14, EHF, ELF5, ELMO1, ENSAP1, FARP1, FBXW7, FGF14, FLRT2, FPGT-TNNI3K, FRMD6-AS2, GALC, GCNT2, GEMIN8P1, GNPDA2, GOT2P1, GRIN2B,
HMGA2, HNRNPCP10, HNRNPKP3, HNRNPRP2, HSPA9P2, HTR2C, IKZF1, KANSL1, KCNIP4, KCNT2, KRT8P25, LINC00052, LINC00423, LINC00520, LINC01429, LINC02903, LINGO2, LOC101927078, LOC102724784, LOC285593, LRRC20, MED6P1, MEIS1-AS2, MEIS3P1, MGST3,
MRPS33P3, NAV3, NCR2, NEDD4, NME9, NMNAT3, NNMT, NPL, NTN4, NUFIP1P1, OBI1-AS1, OR2BH1P, OSTF1, OTX2P1, PAK2, PELI2, PIRAT1, PPIAP17, PPM1L, PRDX4P1, PRELID1P1, PRR23E, PTPRD, RCOR3, RGS8,
RNA5SP102, RNA5SP169, RNA5SP208, RNA5SP231, RNU7-51P, RORA, RPF2P2, RPL12P24, RPL21P17, RPL23AP39, RPL31P44, RPL9P23, RPLP1, RPS23P3, RPS25P2, RPS4XP18, RPS6P17, RPSAP20, RRM2P4, RSPH4A, SELL, SELP, SERF1AP1, SETP2, SGCZ,
SH3BP5, SLC16A14P1, SLC25A52, SLC44A5, SLIT1, SNORD3P3, SNRPFP3, SNTG1, SPMIP7, SPON1, SSU72P1, ST13P20, TACR1, TERF1P3, THAP12P2, THSD7B, TNNI3K, TPRA1, TRAPPC8, TSG1, UBE2A, ULK4, UTS2B, VGLL3, VN1R55P,
WDR70, YAP1, YAP1P3, YWHAZP2, ZDHHC20P4
